Osteoblastic Osteosarcoma
Homo sapiens, DisGeNET, all sources

UMLS: C1704328
Class: Neoplastic Process

Score below 0.1, mostly text-mined (10):
ALB ALPL COL4A3 ESR1 FBLN1 GJA1 IGF1 PTH PTHLH HOTAIR
